# N-glycolylneuraminic acid (Neu5Gc) cytidylyltransferase activity

Organism: Bos taurus
Source: Gene Ontology annotations
Aspect: molecular function
Evidence codes: IDA direct assay

Catalysis of the reaction: CTP + Neu5Gc = diphosphate + CMP-Neu5Gc.

Genes annotated directly (1):
- CMAS (cytidine monophosphate N-acetylneuraminic acid synthetase): enables, IDA PMID:8381411

Identifier: GO:0090632
Synonyms: CMP-Neu5Gc synthetase activity
Parent terms: is a cytidylyltransferase activity
